# negative regulation of microvillus assembly

Organism: Mus musculus
Source: Gene Ontology annotations
Aspect: biological process
Evidence codes: IEA electronic annotation; ISO sequence orthology

Any process that stops, prevents or reduces the frequency, rate or extent of microvillus assembly.

Genes annotated directly (1):
- Rap1gap (Rap1 GTPase-activating protein): involved in, IEA; ISO

Identifier: GO:1903697
Synonyms: down regulation of microvillus assembly; down-regulation of microvillus assembly; downregulation of microvillus assembly
Parent terms: is a regulation of microvillus assembly; is a negative regulation of plasma membrane bounded cell projection assembly
Regulates: negatively regulates microvillus assembly
